# Colon_Allen08_25genes

Organism: Homo sapiens
Source: GeneSigDB
Tissue: Colon
Study organism: Human
Platform: affy_U133Plus2
Source paper: PMID 18927307, table11

Table 1. Correlation analysis of microarray and real-time RT-PCR validation results

Genes (14):
ZCCHC7, TPMT, ARID2, KHDRBS1, XRCC5, CCNG2, MLLT10, MCCC2, SLC30A1, MBNL1, BIRC6, DDHD1, IFITM1, ARF1
